Organism: Mus musculus
Source: Gene Ontology annotations
Aspect: biological process
Evidence codes: IEA electronic annotation; IMP mutant phenotype; ISO sequence orthology

Genes annotated directly (3):
- Ffar3 (free fatty acid receptor 3): involved in, IMP PMID:14722361
- Stc2 (stanniocalcin 2): involved in, IEA; ISO
- Lhcgr: involved in, IEA

Further genes annotated to more specific terms (27):
- Arnt (aryl hydrocarbon receptor nuclear translocator)
- Atp1a1 (ATPase, Na+/K+ transporting, alpha 1 polypeptide)
- Bmp2 (bone morphogenetic protein 2)
- Bmp5 (bone morphogenetic protein 5)
- Bmp6 (bone morphogenetic protein 6)
- Cacna1a (calcium channel, voltage-dependent, P/Q type, alpha 1A subunit)
- Clcn2 (chloride channel, voltage-sensitive 2)
- Cyp17a1 (cytochrome P450, family 17, subfamily a, polypeptide 1)
- Dab2 (disabled 2, mitogen-responsive phosphoprotein)
- Dgkq (diacylglycerol kinase, theta)
- Dkk3 (dickkopf WNT signaling pathway inhibitor 3)
- Egr1 (early growth response 1)
- Gh
- H6pd (hexose-6-phosphate dehydrogenase (glucose 1-dehydrogenase))
- Hif1a (hypoxia inducible factor 1, alpha subunit)
- Igf1 (insulin-like growth factor 1)
- Igf1r (insulin-like growth factor I receptor)
- Igf2 (insulin-like growth factor 2)
- Mc2r (melanocortin 2 receptor)
- Nr3c1 (nuclear receptor subfamily 3, group C, member 1)
- Nr5a2 (nuclear receptor subfamily 5, group A, member 2)
- Pde8b (phosphodiesterase 8B)
- Pomc (pro-opiomelanocortin-alpha)
- Por (cytochrome p450 oxidoreductase)
- Ppargc1a (peroxisome proliferative activated receptor, gamma, coactivator 1 alpha)
- Rest (RE1-silencing transcription factor)
- Wnt4 (WNT family member 4)

GO term: regulation of hormone biosynthetic process
Any process that modulates the frequency, rate or extent of the chemical reactions and pathways resulting in the formation of hormones.
Identifier: GO:0046885
Synonyms: regulation of hormone anabolism; regulation of hormone biosynthesis; regulation of hormone formation; regulation of hormone synthesis
Parent terms: is a regulation of biosynthetic process; is a regulation of hormone metabolic process
Regulates: regulates hormone biosynthetic process
Child terms with annotated genes: negative regulation of hormone biosynthetic process (8); positive regulation of hormone biosynthetic process (17); regulation of steroid hormone biosynthetic process (23); regulation of progesterone biosynthetic process (3)
